Organism: Homo sapiens
Source: Enrichr library Rummagene signatures
Set type: gene sets mined from supplementary tables of open-access papers
Resource: https://rummagene.com/

Labelled up (113):
- SLCO3A1 (solute carrier organic anion transporter family member 3A1)
- KLF12 (KLF transcription factor 12)
- CNOT4 (CCR4-NOT transcription complex subunit 4)
- SUPT6H (SPT6 homolog, histone chaperone and transcription elongation factor)
- EFHC2 (EF-hand domain containing 2)
- RIF1 (replication timing regulatory factor 1)
- STAT4 (signal transducer and activator of transcription 4)
- N4BP2L2 (NEDD4 binding protein 2 like 2)
- EP300 (EP300 lysine acetyltransferase)
- PRP4K (pre-mRNA processing factor kinase PRP4K)
- PRB4 (proline rich protein BstNI subfamily 4)
- POM121C (POM121 transmembrane nucleoporin C)
- TASOR2 (transcription activation suppressor family member 2)
- ANAPC2 (anaphase promoting complex subunit 2)
- PRB1 (proline rich protein BstNI subfamily 1)
- RREB1 (ras responsive element binding protein 1)
- PABPN1 (poly(A) binding protein nuclear 1)
- KPNA6 (karyopherin subunit alpha 6)
- VAMP2 (vesicle associated membrane protein 2)
- PPM1A (protein phosphatase, Mg2+/Mn2+ dependent 1A)
- DCAF8 (DDB1 and CUL4 associated factor 8)
- DVL3 (dishevelled segment polarity protein 3)
- NKTR (natural killer cell triggering receptor)
- HNRNPA1L3 (heterogeneous nuclear ribonucleoprotein A1 like 3)
- HNRNPH3 (heterogeneous nuclear ribonucleoprotein H3)
- YTHDC2 (YTH N6-methyladenosine RNA binding protein C2)
- TMEM87A (transmembrane protein 87A)
- PRPF40A (pre-mRNA processing factor 40A)
- KAT6A (lysine acetyltransferase 6A)
- PRB2 (proline rich protein BstNI subfamily 2)
- HERC1 (HECT and RLD domain containing E3 ubiquitin protein ligase family member 1)
- BMAL1 (basic helix-loop-helix ARNT like 1)
- FURIN (furin, paired basic amino acid cleaving enzyme)
- EML4 (EMAP like 4)
- HIF1A (hypoxia inducible factor 1 subunit alpha)
- YTHDC1 (YTH N6-methyladenosine RNA binding protein C1)
- CALR (calreticulin)
- SLC25A36 (solute carrier family 25 member 36)
- HELZ (helicase with zinc finger)
- NFATC2IP (nuclear factor of activated T cells 2 interacting protein)
- THOC2 (THO complex subunit 2)
- IFI44 (interferon induced protein 44)
- TCF12 (transcription factor 12)
- PSMB1 (proteasome 20S subunit beta 1)
- ATG16L1 (autophagy related 16 like 1)
- CD47 (CD47 molecule)
- TMEM41B (transmembrane protein 41B)
- NIPBL (NIPBL cohesin loading factor)
- TSPYL2 (TSPY like 2)
- TPP2 (tripeptidyl peptidase 2)
- NDUFB8 (NADH:ubiquinone oxidoreductase subunit B8)
- MKRN4P (makorin ring finger protein 4, pseudogene)
- ABL1 (ABL proto-oncogene 1, non-receptor tyrosine kinase)
- WAC (WW domain containing adaptor with coiled-coil)
- MR1 (major histocompatibility complex, class I-related)
- HEG1 (heart development protein with EGF like domains 1)
- PRH2 (proline rich protein HaeIII subfamily 2)
- FOXJ2 (forkhead box J2)
- SPAG9 (sperm associated antigen 9)
- TNFAIP2 (TNF alpha induced protein 2)
- SLC25A3 (solute carrier family 25 member 3)
- HNRNPA1 (heterogeneous nuclear ribonucleoprotein A1)
- POM121B (POM121 transmembrane nucleoporin B (pseudogene))
- RUFY2 (RUN and FYVE domain containing 2)
- SETD5 (SET domain containing 5)
- RBM25 (RNA binding motif protein 25)
- SNX27 (sorting nexin 27)
- UBAP2L (ubiquitin associated protein 2 like)
- RORA (RAR related orphan receptor A)
- PRH1 (proline rich protein HaeIII subfamily 1)
- RAB14 (RAB14, member RAS oncogene family)
- PSME4 (proteasome activator subunit 4)
- PRB3 (proline rich protein BstNI subfamily 3)
- TNIK (TRAF2 and NCK interacting kinase)
- SPPL2B (signal peptide peptidase like 2B)
- MAU2 (MAU2 sister chromatid cohesion factor)
- IQSEC1 (IQ motif and Sec7 domain ArfGEF 1)
- IVNS1ABP (influenza virus NS1A binding protein)
- AKAP9 (A-kinase anchoring protein 9)
- ARMCX3 (armadillo repeat containing X-linked 3)
- MKRN1 (makorin ring finger protein 1)
- NLRP1 (NLR family pyrin domain containing 1)
- FMNL1 (formin like 1)
- ZBTB7A (zinc finger and BTB domain containing 7A)
- TNPO2 (transportin 2)
- DHX15 (DEAH-box helicase 15)
- CDC14A (cell division cycle 14A)
- UTRN (utrophin)
- PLA2G6 (phospholipase A2 group VI)
- RBM26 (RNA binding motif protein 26)
- PGAP1 (post-GPI attachment to proteins inositol deacylase 1)
- ADSS2 (adenylosuccinate synthase 2)
- PCIF1 (phosphorylated CTD interacting factor 1)
- ALG9 (ALG9 alpha-1,2-mannosyltransferase)
- SRPRA (SRP receptor subunit alpha)
- POM121 (POM121 transmembrane nucleoporin)
- KMT2A (lysine methyltransferase 2A)
- MECP2 (methyl-CpG binding protein 2)
- SLC5A3 (solute carrier family 5 member 3)
- PTPRC (protein tyrosine phosphatase receptor type C)
- LMAN1 (lectin, mannose binding 1)
- NUP50 (nucleoporin 50)
- GRK2 (G protein-coupled receptor kinase 2)
- PRRC2C (proline rich coiled-coil 2C)
- PLEKHB2 (pleckstrin homology domain containing B2)
- RNF24 (ring finger protein 24)
- HNRNPA1L2 (heterogeneous nuclear ribonucleoprotein A1 like 2)
- BSDC1 (BSD domain containing 1)
- PROSER1 (proline and serine rich 1)
- ARPC2 (actin related protein 2/3 complex subunit 2)
- DDX21 (DExD-box helicase 21)
- SPTAN1 (spectrin alpha, non-erythrocytic 1)
- SGSM2 (small G protein signaling modulator 2)

Set: PMC9099323-44229 2022 5 MOESM4 ESM.xlsx-GSE8835 UP-regulated-Table S1 List Of Identified DEGs By The GEO2R Analysis Of GSE8835 GEO Datasets P-value 0 05 logFC 1
Study: PMC9099323, GSE8835
